Organism: Mus musculus
Source: Gene Ontology annotations
Aspect: cellular component
Evidence codes: IEA electronic annotation; ISO sequence orthology; ISS sequence or structural similarity

Genes annotated directly (2):
- Elane (elastase, neutrophil expressed): is active in, ISS; IEA; ISO | located in, ISO
- Mpo (myeloperoxidase): is active in, ISO | located in, ISS (part of neutrophil); IEA; ISO

Genes annotated directly: located in, IEA; ISO (7):
- Anxa11 (annexin A11)
- Gns (glucosamine (N-acetyl)-6-sulfatase)
- Hexa (hexosaminidase A)
- Hexb (hexosaminidase B)
- Snap23 (synaptosomal-associated protein 23)
- Stx3 (syntaxin 3)
- Stxbp2 (syntaxin binding protein 2)

Genes annotated directly: located in, ISO (12):
AY761185, Defa-rs2, Defa20, Defa21, Defa22, Defa35, Defa38, Defa39, Defa4, Defa41, Nos1, Stx7

Further genes annotated to more specific terms (4):
Prss57, Prtn3, Vamp7, Vamp8

GO term: azurophil granule
Primary lysosomal granule readily stainable with a Romanowsky stain.
Identifier: GO:0042582
Synonyms: primary granule
Parent terms: is a primary lysosome; is a secretory granule
Child terms with annotated genes: azurophil granule membrane (2); azurophil granule lumen (2)
